Organism: Homo sapiens
Source: GenCC gene-disease validity submissions

Genes (34):
- SLC4A7 (solute carrier family 4 member 7): limited (autosomal recessive, Franklin by Genoox) PMID:32594822
- OPN1LW (opsin 1, long wave sensitive): supportive (autosomal dominant, Orphanet) PMID:20579627
- UNC119 (unc-119 lipid binding chaperone): supportive (autosomal dominant, Orphanet) PMID:11006213 PMID:26992781; limited (autosomal dominant, G2P) PMID:11006213 PMID:23563732
- DRAM2 (DNA damage regulated autophagy modulator 2): supportive (autosomal dominant, Orphanet) PMID:25983245
- TLCD3B (TLC domain containing 3B): supportive (autosomal dominant, Orphanet) PMID:33077892
- POC1B (POC1 centriolar protein B): supportive (autosomal dominant, Orphanet) PMID:25018096
- GUCY2D (guanylate cyclase 2D, retinal): supportive (autosomal dominant, Orphanet) PMID:20517349 PMID:26992781; definitive (autosomal dominant, G2P) PMID:11709018 PMID:29061346
- CACNA2D4 (calcium voltage-gated channel auxiliary subunit alpha2delta 4): supportive (autosomal dominant, Orphanet) PMID:17033974
- CFAP410 (cilia and flagella associated protein 410): supportive (autosomal dominant, Orphanet) PMID:23105016
- OPN1MW (opsin 1, medium wave sensitive): supportive (autosomal dominant, Orphanet) PMID:20579627
- RPGR (retinitis pigmentosa GTPase regulator): supportive (autosomal dominant, Orphanet) PMID:11857109 PMID:23776498
- RIMS1 (regulating synaptic membrane exocytosis 1): supportive (autosomal dominant, Orphanet) PMID:12659814; limited (autosomal dominant, PanelApp Australia) PMID:12659814 PMID:25284784
- GPR45 (G protein-coupled receptor 45): limited (autosomal recessive, G2P) PMID:29320387
- ABCA4 (ATP binding cassette subfamily A member 4): supportive (autosomal dominant, Orphanet) PMID:10958761 PMID:23776498
- CNGA3 (cyclic nucleotide gated channel subunit alpha 3): supportive (autosomal dominant, Orphanet) PMID:25052312
- ADAM9 (ADAM metallopeptidase domain 9): supportive (autosomal dominant, Orphanet) PMID:19409519
- UBAP1L (ubiquitin associated protein 1 like): strong (autosomal recessive, PanelApp Australia) PMID:38293907 PMID:38420906; supportive (autosomal dominant, Orphanet) PMID:38420906
- GUCA1A (guanylate cyclase activator 1A): supportive (autosomal dominant, Orphanet) PMID:23428504 PMID:26992781
- PROM1 (prominin 1): supportive (autosomal dominant, Orphanet) PMID:19718270
- RAB28 (RAB28, member RAS oncogene family): supportive (autosomal dominant, Orphanet) PMID:23746546
- SEMA4A (semaphorin 4A): supportive (autosomal dominant, Orphanet) PMID:16199541
- CACNA1F (calcium voltage-gated channel subunit alpha1 F): supportive (autosomal dominant, Orphanet) PMID:16505158 PMID:26992781
- FSD1L (fibronectin type III and SPRY domain containing 1 like): supportive (autosomal dominant, Orphanet) PMID:41742423
- RPGRIP1 (RPGR interacting protein 1): supportive (autosomal dominant, Orphanet) PMID:12920076 PMID:26992781
- PRPH2 (peripherin 2): supportive (autosomal dominant, Orphanet) PMID:9279751 PMID:23563732
- PITPNM3 (PITPNM family member 3): supportive (autosomal dominant, Orphanet) PMID:17377520
- RAX2 (retina and anterior neural fold homeobox 2): supportive (autosomal dominant, Orphanet) PMID:15028672 PMID:25789692
- MFSD8 (major facilitator superfamily domain containing 8): supportive (autosomal dominant, Orphanet) PMID:25227500
- NMNAT1 (nicotinamide nucleotide adenylyltransferase 1): supportive (autosomal dominant, Orphanet) PMID:28369829
- ATF6 (activating transcription factor 6): supportive (autosomal dominant, Orphanet) PMID:28479318
- CDHR1 (cadherin related family member 1): supportive (autosomal dominant, Orphanet) PMID:20805371
- CFAP418 (cilia and flagella associated protein 418): supportive (autosomal dominant, Orphanet) PMID:22177090
- TTLL5 (tubulin tyrosine ligase like 5): supportive (autosomal dominant, Orphanet) PMID:24791901
- CRX: supportive (autosomal dominant, Orphanet) PMID:26682157 PMID:26992781

Disease: cone-rod dystrophy
Identifier: MONDO:0015993
